Gene set: G00031MO
Species: Homo sapiens
Database: Enrichr library GlyGen Glycosylated Proteins 2022
Set type: proteins carrying a glycan
Resource: https://www.glygen.org/

Genes (27):
COL18A1 THPO MUC5AC PRG4 TF IL2 CSN3 LAMP1 MUC5B MUC1 CHGA CGA MUC4 EPO MUC7 SELPLG CGB3 MUC2 ZP3 LPA TNF SPN VWF PTPRC MMP9
GYPA LAMP2
